cellular response to heparin
Rattus norvegicus, Gene Ontology annotations

Any process that results in a change in state or activity of a cell (in terms of movement, secretion, enzyme production, gene expression, etc.) as a result of a heparin stimulus.

Identifier: GO:0071504
Parent terms: is a response to heparin; is a cellular response to nitrogen compound; is a cellular response to oxygen-containing compound
Aspect: biological process
Evidence codes: IDA direct assay; IEA electronic annotation; ISO sequence orthology; ISS sequence or structural similarity

Genes annotated directly (3):
- Egr1 (early growth response 1): involved in, IDA PMID:8910451
- Slit2 (slit guidance ligand 2): involved in, ISO
- Sox9 (SRY-box transcription factor 9): involved in, ISS; IEA; ISO
